positive regulation of steroid hormone secretion
Bos taurus, Gene Ontology annotations

Any process that activates or increases the frequency, rate or extent of steroid hormone secretion.

Identifier: GO:2000833
Parent terms: is a positive regulation of lipid transport; is a positive regulation of hormone secretion; is a positive regulation of multicellular organismal process; is a regulation of steroid hormone secretion
Regulates: positively regulates steroid hormone secretion
Child terms with annotated genes: positive regulation of androgen secretion (1); positive regulation of corticosteroid hormone secretion (2); positive regulation of estradiol secretion (2); positive regulation of progesterone secretion (1)
Aspect: biological process
Evidence codes: IMP mutant phenotype

Genes annotated directly (1):
- GH1 (growth hormone 1): involved in, IMP (occurs in Leydig cell; occurs in spermatogonium) PMID:1591351

Further genes annotated to more specific terms (5):
CYP19A1, GALR1, SPP1, NKX3-1, CSN1S1
